# ZNF251 (zinc finger protein 251)

Organism: Homo sapiens
Source: ChEA3 tissue library, lung
Content: genes co-expressed with the factor in samples of this tissue

Co-expressed genes (300):
CCNL2, CAMKMT, KHDC4, TOP6BL, FBXW8, CLASRP, PAXBP1, RTEL1, DCAF8, FTLP6, TCHP, RBM39, SNRNP70, SMG5, AIRIM, RP3-340B19.2, UBR4, CLK2, ARFGAP1, ZNF112, SPMAP2L, AJM1, JRK, VAX2, MAP4K3,
CSNK1E, PTCD3, SYCP2L, IFT80, TNPO3, CDK5RAP1, STX16, TJAP1, TMEM259, TRAPPC14, ZNF740, LRPPRC, DDX12P, MICU3, WDR70, RP11-22B23.1, TRPC4AP, ACAD9, DAP3, ZNF692, CHTF18, CDK11A, CTB-60B18.22, CCDC142, PITX3,
CSTF3, DHX37, TIA1, AC093838.4, NR2C1, SHC1, KLF14, GDF9, SRSF10, ACAD10, OR10AE3P, CTD-2139B15.1, DNAJC11, INTS11, PTAR1, PRPF38B, HNRNPA2B1, FBF1, RNF31, RP11-49P4.7, TPM2, PIF1, TAF2, RP11-474G23.1, OR8B9P,
STX2, BOLA2P1, PRP4K, RP11-475E11.9, ZNF767P, INO80E, HNRNPA1P67, HAPLN2, TAF15, YBX1P3, PUS1, RP11-310N16.1, AURKB, ABCC10, PABPC1L, ANO8, RHOT2, RP5-961K14.2, CLEC11A, GBX2, CALR3, PRPF3, MAT2A, LUC7L3, PREPL,
RP11-109L13.5, BRD8, AC019109.1, PPP1R3E, SRSF2, CEP131, FKBP14, ADCK5, AC006538.4, RP11-257K9.8, CROCCP2, PRPF40B, RING1, ENGASE, UNCX, ATAT1, NBPF15, STK36, AC006486.9, GBA2, WDR4, TOP3B, POU6F1, CTB-14A14.2, MAPK8IP3,
PMS2P1, PNKP, MAN1B1, ZNF707, USP21, LZTR1, RRP7BP, RP5-862P8.3, AC005307.3, EXOC6B, TM6SF2, RINT1, C8orf58, H2BC13, RP11-96C23.11, CEP104, ZNF514, MMP17, SYNGAP1, TIGAR, SUGP2, PLCG1, ATXN7L2, GMCL1, HP1BP3,
KLF2P3, GABBR1, RBMX2P3, CMTR1, SFPQ, CPSF6, H4C16, NPLOC4, TRIM37, ENO3, RBM15, NUP43, CEP164, TEX22, MECR, AC004987.10, RBM19, MYO19, CLBA1, TP53BP1, DDX42, LRP6, RNASEH1, RTKN, TROAP,
ZNRF2P3, SPTAN1, AF131216.1, H2AC3P, NRBP2, FZR1, REV1, PIDD1, GPHN, CUL7, CTPS1, EDRF1, DMAP1, AARS2, TAF13, ZNF783, RCC1, RPS21, RBM33, MSANTD2, PTP4A2, VDAC1P4, SH2B1, NEU3, FNBP4,
RP11-33B1.1, PPOX, RP11-481K16.2, CACTIN, BRME1, PPP6R3, URB1, KCNC3, AC145212.1, MYSM1, MAP3K14, RAD9A, ANKRD63, AC018712.2, TULP3, PHOX2A, H1-0, APC2, NINL, TCHH, SETD5, SRSF1, HOXD11, RNF123, PTK2,
THADA, SPIN3, SDHAF4, ATP6V0A1, KCTD13, LETMD1, AC141586.5, DISP3, HCG4P5, KIF4B, RAD54L, CREBZF, CT62, DDX39B, NDOR1, RPS6KB2, DBF4B, NPHP3-ACAD11, TAF1C, DHX8, ZRANB2, DZIP1, ZNF202, ACTL11P, CDCA3,
C19orf81, FANCA, ZNF235, GFM1, C8orf48, PTPN23, PRKDC, PABPN1, CDK5RAP3, ZNF260, DCUN1D4, GARIN5A, TNKS, ZNF852, ARHGEF39, LSM14B, GGA3, LCA5L, H2AC10P, TDG, DPY19L4, ZFP41, PANK4, DIDO1, RNGTT,
SUV39H2, SNRNP200, AHSA2P, ATL2, RP11-613H2.3, KLHL17, MATCAP1, H3C8, PMS2P3, RP11-96L14.8, FOXJ3, ACIN1, PCGF3, RP11-140C5.3, VSIG8, NFATC2IP, EDF1, SS18L1, ABCB8, TRMU, TRIM46, TCF25, METTL25B, RP11-208P4.1, FAN1
